# CC2D1A (coiled-coil and C2 domain containing 1A)

Organism: Homo sapiens
Source: ChEA3 tissue library, adipose
Content: genes co-expressed with the factor in samples of this tissue

Co-expressed genes (300):
RGL3, BAIAP3, INO80B, FAM131A, SEMA6C, ARHGEF10L, DGKQ, OTUB1, RNASE10, PPARD, AC013474.4, ZER1, MAP1LC3B2, SLC25A21, VWA5B1, TRPM6, DRG2, ZNF219, SRGAP2D, ZNF763, CASKIN2, EZH2, TMEM185A, SCML4, RP11-408P14.1,
GTF2IP7, ZNF16, MPLKIP, PNPLA6, AFG2B, DZIP1L, ZIK1, CIC, ZNF423, TSLIG3C, LTC4S, TBXA2R, C11orf71, RNASEH2C, RCN1P2, TMEM179B, TRIM68, AFG3L1P, IQCN, RP11-77H9.1, RGN, MTATP8P2, FGD3, BOLA3, IL23A,
BACC1, ANKS4B, CAMK2G, COQ10A, DNAJC14, CTTNBP2, GRIA4, BACE2, PPP1R16B, NT5C3B, PRR5, MALSU1, SLC25A18, INSIG2, UBE3B, ZNF469, SNX7, MTCO2P12, PLEKHM2, CCDC162P, MESD, KIAA0319L, MRPL49, ADH1C, SRD5A3,
EP400, ITPK1, FAM3A, C3orf62, SEC22A, LRRN3, ZNG1C, FXR2, ERBB3, ADAP2, MOB3A, FZD5, SHANK3, DACT3, CIPC, ZNF383, MMP25, CXCL16, VSIG4, SUPT6H, ITGAM, SEC22C, OSTF1, JUND, CNOT12,
N4BP1, AKIRIN1, CRIP2, RHPN1, CORO1A, BIN1, DCAF15, SGPL1, VWA8, ARHGAP33, LRCH3, TSC2, RHOT2, SCNN1D, PIEZO1, LMF2, MACC1, AC006509.7, MRPS7, PRPF8, NPC1, ZNF761, EPN1, CEP192, EXD3,
EMC4, H2AC25, HDAC10, HNRNPUL2-BSCL2, PISD, ZDHHC1, INPP5E, SMC1A, CCDC61, SH3BP2, EGFL7, PPP1R12C, RHOXF2B, RSPRY1, MAP3K11, GNPTAB, SUN2, ARHGEF1, PTOV1, CROCC, DENND6B, TCEA2, CEP131, NDOR1, ZNF213,
COG3, RFX1, INF2, DENND10, FBRSL1, ZMIZ2, GAK, LRCH4, CHTF18, KANK3, LRSAM1, HTT, DNM2, ULK1, NPDC1, UCKL1, ALDH16A1, DTWD1, ZDHHC8, FLYWCH1, ATN1, CHERP, CPSF1, MIB2, MAP7D1,
NPEPL1, COL18A1, MAP3K10, RNF103, RTEL1-TNFRSF6B, ATP13A2, TMEM259, GSTP1, TRMT2A, WBP2, CLASRP, GIGYF1, BAIAP2L2, LLPH, MAPK8IP3, ZMIZ1, INTS11, PITPNM2, RADIL, RABL6, FHIP2B, SH3GLB2, CHRD, ADAM15, AKT2,
SF3A2, PCGF2, BICRA, ZNF467, TAB1, ARRDC1, EBF4, RANBP3, RNPEPL1, KIFC2, RASGRP3, CPLX1, ATP6V0C, TNK2, TBKBP1, NOXA1, PACS2, TFEB, PKN3, ISLR, OLFML2A, SCRIB, THOC2, SLCO2B1, ZNF865,
PTPN23, CAPN10, XRCC3, RAB11B, TLE5, TMEM175, NELFB, TMC6, PLA2G4B, LZTR1, RTF2, HMG20B, NOC4L, MBD6, CDH24, FBXO9, LCMT2, CAMTA2, IFFO1, INPPL1, SNAPC4, NCOR2, SGTA, TBC1D17, FZR1,
TYK2, EML3, TAOK2, CXXC1, GSDMD, SNRNP70, MTA1, BAHCC1, C1orf159, CCDC124, CLCN7, TUBGCP6, NHERF2, RAB3IL1, PIDD1, LTBP3, BCAM, GIT1, LRP5, LIMS2, PPP1R14A, IDUA, SPSB3, PRR12, ABCA7,
DGKZ, ABHD17A, TAF1C, SGSM3, LZTS2, SIN3B, MED15, SGSH, SLC2A4RG, ATP5MC3, PELP1, ZNF707, GNB2, CORO7, TRIM8, SIPA1, KIF26A, MLLT1, CCDC120, STARD3, PCSK4, CORO1B, DUS1L, TTLL10, FBRS
